manganese ion transport
Danio rerio, Gene Ontology annotations

The directed movement of manganese (Mn) ions into, out of or within a cell, or between cells, by means of some agent such as a transporter or pore.

Identifier: GO:0006828
Parent terms: is a transition metal ion transport
Child terms with annotated genes: manganese ion transmembrane transport (2)
Aspect: biological process
Evidence codes: IBA biological aspect of ancestor; IMP mutant phenotype; ISS sequence or structural similarity

Genes annotated directly (3):
- atp2c1 (ATPase secretory pathway Ca2+ transporting 1): acts upstream of or within, IMP PMID:28692648
- slc25a39 (solute carrier family 25 member 39): acts upstream of or within, ISS PMID:19656490
- slc30a10 (solute carrier family 30 member 10): acts upstream of or within, IMP PMID:28692648 | involved in, IBA

Further genes annotated to more specific terms (2):
slc39a14, slc39a8
